Organism: Homo sapiens
Source: CellMarker 2.0
Tissue: Stomach
Condition: Gastric Cancer

Marker genes (5):
- SST (somatostatin): experiment (PMID 32060101)
- CHGA (chromogranin A): experiment (PMID 32060101)
- EPCAM (epithelial cell adhesion molecule): experiment (PMID 32060101)
- GAST (gastrin): experiment (PMID 32060101)
- TFF3 (trefoil factor 3): experiment (PMID 32060101)

Cell type: Gastric neuroendocrine cell, Stomach, Gastric Cancer
Papers: Single-Cell Genomic Characterization Reveals the Cellular Reprogramming of the Gastric Tumor Microenvironment. Clinical cancer research : an official journal of the American Association for 2020 (PMID 32060101)
